GeneRIF Biological Term Annotations
Organism: Homo sapiens
Source: Harmonizome
Statements describing functions of genes distilled from biomedical publications

## phenprocoumon
Genes: CYP2C9, CYP3A4, CYP4F2, VKORC1

## scrapie
Genes: APP, CD40, PRNP

## organspecificity
Genes: AGT, APP, REN

## scx
Genes: SCX, SOX9

## piv
Genes: CIITA, IFNG

## pi3kc3
Genes: RUBCN, PIK3C3

## donepezil
Donepezil is a centrally acting reversible acetyl cholinesterase inhibitor. Its main therapeutic use is in the treatment of Alzheimer's disease where it is used to increase cortical acetylcholine. (Chemical Entities of Biological Interest Ontology, CHEBI_53289)
Genes: ACHE, APOE, BCHE, CHAT, CYP2D6

## h15
Genes: FOXP3, GSK3A, H1-5, ZBTB16

## p40p47p67phox
Genes: NCF1C, NCF2, NCF4

## polyglucosan
Genes: EPM2A, GBE1, NHLRC1, RBCK1, TARDBP

## tid1
Genes: DNAJA3, EGFR, ERBB2, STUB1

## nucleoplasmin
Genes: CDKN2A, NASP, NPM2, NPM3

## syntrophin
Genes: MLC1, SCN5A

## trivalent
Genes: ABCC1, AQP9, ERBB2, FCGR3A, TXN2

## pertuzumab
Genes: EGF, EGFR, ERBB2, ERBB3

## paf15
Genes: PCLAF, PCNA

## phenformin
Genes: MYC, MYCN, PTEN

## sar1
Genes: KCNJ11, PREB, SAR1A, TRAPPC2

## c19
Genes: AKR1D1, CKLF, TRERF1

## phh
Genes: ADIPOQ, IL6, MMP9, STAT3

## benzo
Genes: DNMT3A, DNMT3B

## pabc
Genes: ATXN2, BRAP, BRCA2, PABPC1, TNRC6C

## p120ve
Genes: CDH5, CTNND1, FKBP1B, PRKCA

## cbr
Genes: CNR1, CNR2, OPRD1

## phosphoglucose
Genes: GPI, MMP3

## adl
Genes: APOE, SPINT2

## gliogenesis
The process that results in the generation of glial cells. This includes the production of glial progenitors and their differentiation into mature glia. (Gene Ontology, GO_0042063)
Genes: APP, BMP4, DIXDC1, IL6, IL6R

## queuine
A pyrrolopyrimidine that has formula C12H15N5O3. (Chemical Entities of Biological Interest Ontology, CHEBI_17433)
Genes: QTRT1, QTRT2

## hypouricemia
An abnormally low level of uric acid in the blood. (Human Phenotype Ontology, HP_0003537)
Genes: SLC22A12, SLC2A9

## scrotum
The pouch that contains the testes and their accessory organs. It is composed of skin, the tunica dartos, the spermatic, cremasteric, and infundibuliform fasciae, and the tunica vaginalis testis. (BRENDA Tissue and Enzyme Source Ontology, BTO_0003098)
Genes: APOD, INSL3, RXFP2, SRD5A2

